Synaptic term: postsynaptic ribosome
Species: Homo sapiens
Database: SynGO expert annotations, shown on human orthologs
Parent terms: under postsynapse

Genes annotated directly (70):
- RPL10 (ribosomal protein L10): PMID 16452087
- RPL10A (ribosomal protein L10a): PMID 16452087
- RPL11 (ribosomal protein L11): PMID 15020595
- RPL12 (ribosomal protein L12): PMID 25211037
- RPL13 (ribosomal protein L13): PMID 25211037
- RPL13A (ribosomal protein L13a): PMID 25211037
- RPL14 (ribosomal protein L14): PMID 25211037
- RPL15 (ribosomal protein L15): PMID 25211037
- RPL17 (ribosomal protein L17): PMID 25211037
- RPL18 (ribosomal protein L18): PMID 15020595
- RPL21 (ribosomal protein L21): PMID 25211037
- RPL22 (ribosomal protein L22): PMID 25211037
- RPL23 (ribosomal protein L23): PMID 25211037
- RPL23A (ribosomal protein L23a): PMID 25211037
- RPL24 (ribosomal protein L24): PMID 16452087
- RPL26 (ribosomal protein L26): PMID 25211037
- RPL27 (ribosomal protein L27): PMID 25211037
- RPL27A (ribosomal protein L27a): PMID 25211037
- RPL28 (ribosomal protein L28): PMID 25211037
- RPL29 (ribosomal protein L29): PMID 16452087
- RPL30 (ribosomal protein L30): PMID 25211037
- RPL31 (ribosomal protein L31): PMID 16452087
- RPL32 (ribosomal protein L32): PMID 25211037
- RPL34 (ribosomal protein L34): PMID 25211037
- RPL35 (ribosomal protein L35): PMID 25211037
- RPL35A (ribosomal protein L35a): PMID 25211037
- RPL36 (ribosomal protein L36): PMID 16452087
- RPL36A (ribosomal protein L36a): PMID 25211037
- RPL37 (ribosomal protein L37): PMID 16452087
- RPL37A (ribosomal protein L37a): PMID 25211037
- RPL38 (ribosomal protein L38): PMID 16452087
- RPL4 (ribosomal protein L4): PMID 16452087
- RPL5 (ribosomal protein L5): PMID 16635246
- RPL6 (ribosomal protein L6): PMID 16635246
- RPL7 (ribosomal protein L7): PMID 16452087
- RPL7A (ribosomal protein L7a): PMID 16452087
- RPL8 (ribosomal protein L8): PMID 16452087
- RPL9 (ribosomal protein L9): PMID 16452087
- RPLP0 (ribosomal protein lateral stalk subunit P0): PMID 14532281
- RPLP1 (ribosomal protein lateral stalk subunit P1): PMID 25211037
- RPLP2 (ribosomal protein lateral stalk subunit P2): PMID 16452087
- RPS10 (ribosomal protein S10): PMID 25211037
- RPS11 (ribosomal protein S11): PMID 25211037
- RPS12 (ribosomal protein S12): PMID 25211037
- RPS13 (ribosomal protein S13): PMID 15020595
- RPS14 (ribosomal protein S14): PMID 25211037
- RPS15 (ribosomal protein S15): PMID 15020595
- RPS15A (ribosomal protein S15a): PMID 25211037
- RPS16 (ribosomal protein S16): PMID 25211037
- RPS17 (ribosomal protein S17): PMID 16452087
- RPS18 (ribosomal protein S18): PMID 16452087
- RPS19 (ribosomal protein S19): PMID 16452087
- RPS2 (ribosomal protein S2): PMID 16452087
- RPS20 (ribosomal protein S20): PMID 16452087
- RPS21 (ribosomal protein S21): PMID 16452087
- RPS23 (ribosomal protein S23): PMID 16452087
- RPS24 (ribosomal protein S24): PMID 25211037
- RPS26 (ribosomal protein S26): PMID 25211037
- RPS27 (ribosomal protein S27): (Intact tissue, none of the above, Mass-spectrometry, Biochemical fractionation) PMID 23071613
- RPS27A (ribosomal protein S27a): PMID 25211037
- RPS28 (ribosomal protein S28): PMID 25211037
- RPS3 (ribosomal protein S3): PMID 16635246
- RPS3A (ribosomal protein S3A): PMID 16635246
- RPS5 (ribosomal protein S5): PMID 25211037
- RPS6 (ribosomal protein S6): PMID 15020595
- RPS7 (ribosomal protein S7): PMID 16452087
- RPS8 (ribosomal protein S8): PMID 15020595
- RPS9 (ribosomal protein S9): PMID 16452087
- RPSA (ribosomal protein SA): PMID 16452087
- UBA52 (ubiquitin A-52 residue ribosomal protein fusion product 1): PMID 16452087
